# lipid biosynthetic process

Organism: Dictyostelium discoideum
Source: Gene Ontology annotations
Aspect: biological process
Evidence codes: IEA electronic annotation; ISS sequence or structural similarity

The chemical reactions and pathways resulting in the formation of lipids, compounds soluble in an organic solvent but not, or sparingly, in an aqueous solvent.

Genes annotated directly (1):
- aslB (hypothetical protein): involved in, ISS

Genes annotated directly: involved in, IEA (15):
agps, captA, captB, captC, captD, DDB_G0269788, DDB_G0270946, DDB_G0272012, DDB_G0274669, DDB_G0279611, DDB_G0283847, fadB, fdfT, pks16, pks17

Further genes annotated to more specific terms (210):
pks28, DDB_G0289057, DDB_G0270312, DDB_G0288029, DDB_G0291332, pks22, desA, pigC, pks21, DDB_G0278823, mecr, pctA, DDB_G0282011, mvk, sgkA, DDB_G0286679, coq2, pigL, DDB_G0268928, pks15, DDB_G0275039, pikB, pks18, DDB_G0271730, pigN,
pip5k3, pigM, impa1, DDB_G0271066, dpm2-1, DDB_G0281427, DDB_G0268742, DDB_G0291370, mvd, DDB_G0272638, ksrA-1, cutA, pks35, pks38, DDB_G0280891, sgmA, pigW, pks10, DDB_G0286833, DDB_G0281487, rpkA, DDB_G0288293, ipi, DDB_G0290221, pks5,
pikA, dcd2B, pigB, sre1, pssA, sgkC, erg24, DDB_G0269784, pks7, gcdh, pikE, DDB_G0283825, DDB_G0292190, etnkB, pigK, DDB_G0286115, DDB_G0272006, pigX, smt1, pigS, DDB_G0284857, dcd2A, smp3, pks44, DDB_G0276503,
pikD, DDB_G0275521, pks3, DDB_G0292666, DDB_G0289539, DDB_G0288801, erg2, fps, DDB_G0284423, dgkA, DDB_G0287677, pks23, pemtA, DDB_G0271544, DDB_G0275923, sptB, pks9, DDB_G0279279, ndufab1, pikF, DDB_G0291450, DDB_G0282939, DDB_G0289233, PIPkinA, etnkA,
DDB_G0285681, DDB_G0282197, DDB_G0277569, DDB_G0276321, pks33, pks14, DDB_G0274067, crsA, DDB_G0283947, pspA, stlA, cdsA, pks24, coq1, accA, pks42, pgs1, pks45, DDB_G0270558, DDB_G0288175, DDB_G0269908, pks30, sgkB, DDB_G0273837, pigA,
DDB_G0294627, pks29, cas1, pigO, acly, DDB_G0275269, DDB_G0289061, hmgA, DDB_G0273105, pks19, ebp, pks26, dgat1, DDB_G0269560, DDB_G0275359, eloA, pikH, pigF, pks36, ksrA-2, pks2, pks6, DDB_G0284687, DDB_G0289259, pks34,
DDB_G0280813, pks32, pigH, sqle, stlB, DDB_G0277537, DDB_G0285689, I6KA, DDB_G0287501, pks31, pks41, DDB_G0278113, ino1, DDB_G0281965, pks27, sgmC, pikC, fadA, DDB_G0283863, DDB_G0280377, DDB_G0286479, pks39, DDB_G0292748, dgat2, DDB_G0278683,
abhd, DDB_G0272678, pikG, gpsn2, DDB_G0282337, DDB_G0270106, ggps1, DDB_G0271830, pigQ, DDB_G0290089, pks13, ctps, hmgB, dpm2-2, DDB_G0290229, DDB_G0291436, dgtB, DDB_G0277049, DDB_G0269356, hmgL, hgsA, sptA, sgmB, pks25, pemtB,
DDB_G0294553, DDB_G0276251, DDB_G0267588, pks8, DDB_G0276337, DDB_G0274871, pks40, sgmD, DDB_G0267448, DDB_G0288315

Identifier: GO:0008610
Synonyms: lipid anabolism; lipid biosynthesis; lipid formation; lipid synthesis; lipogenesis
Parent terms: is a lipid metabolic process; is a biosynthetic process
Child terms with annotated genes: fatty acid biosynthetic process (77); steroid biosynthetic process (19); isoprenoid biosynthetic process (22); ether lipid biosynthetic process (2); phospholipid biosynthetic process (100); glycolipid biosynthetic process (28); sphingolipid biosynthetic process (29); glycerolipid biosynthetic process (83); neutral lipid biosynthetic process (4); fatty acid derivative biosynthetic process (2)
